Organism: Homo sapiens
Source: Rat Genome Database disease ontology annotations
Evidence codes: EXP inferred from experiment; IAGP association of genotype and phenotype

Genes annotated directly (3):
- MT-TE (mitochondrially encoded tRNA glutamic acid): IAGP from ClinVar; IAGP from ClinVar PMID:12393175
- MT-TK (mitochondrially encoded tRNA lysine): IAGP from ClinVar PMID:12504210
- MT-TL1 (mitochondrially encoded tRNA leucine 1 (UUA/G)): EXP from CTD PMID:17018649; IAGP from ClinVar PMID:10799437

Disease: Noninsulin-Dependent Diabetes Mellitus with Deafness
Identifier: DOID:9007177
Synonyms: Ballinger-Wallace syndrome; diabetes mellitus type 2, with deafness; diabetes mellitus type II, with deafness; Maternally inherited diabetes and deafness; Maternally Transmitted Diabetes-Deafness Syndrome; MIDD
Parent terms: is a mitochondrial metabolism disease; is a Deafness; is a type 2 diabetes mellitus
